# Fetal valproate syndrome

Organism: Homo sapiens
Source: Enrichr library Rare Diseases AutoRIF Gene Lists
Set type: genes associated with a disease
Resource: https://amp.pharm.mssm.edu/geneshot/

Genes (22):
ASCL1, BCL2L1, BDNF, CASP3, CCNA2, EGF, GSR, HDAC1, HES5, KY, LIF, NANOG, OTX2, PAX6, POU5F1, PURA, SHH, SMS, TCF3, UBC, VCX, WNT1
